carboxy-lyase activity
Rattus norvegicus, Gene Ontology annotations

Catalysis of the nonhydrolytic addition or removal of a carboxyl group to or from a compound.

Identifier: GO:0016831
Synonyms: decarboxylase activity
Parent terms: is a carbon-carbon lyase activity
Child terms with annotated genes: aminocarboxymuconate-semialdehyde decarboxylase activity (1); adenosylmethionine decarboxylase activity (1); aromatic-L-amino-acid decarboxylase activity (1); aspartate 1-decarboxylase activity (2); diphosphomevalonate decarboxylase activity (1); glutamate decarboxylase activity (3); histidine decarboxylase activity (1); methyl/ethyl malonyl-CoA decarboxylase activity (1); ornithine decarboxylase activity (2); orotidine-5'-phosphate decarboxylase activity (1); phosphatidylserine decarboxylase activity (2); phosphoenolpyruvate carboxykinase activity (2); phosphopantothenoylcysteine decarboxylase activity (1); phosphoribosylaminoimidazole carboxylase activity (1); sulfinoalanine decarboxylase activity (2); uroporphyrinogen decarboxylase activity (1); gamma-glutamyl carboxylase activity (1); oxaloacetate decarboxylase activity (3); D-dopachrome decarboxylase activity (1); aconitate decarboxylase activity (1); dehydro-L-gulonate decarboxylase activity (1); UDP-glucuronate decarboxylase activity (1); malonyl-CoA decarboxylase activity (1); 2-oxo-4-hydroxy-4-carboxy-5-ureidoimidazoline decarboxylase activity (1); 4-hydroxy-3-methoxy-5-polyprenylbenzoate decarboxylase activity (1)
Aspect: molecular function
Evidence codes: IBA biological aspect of ancestor; IEA electronic annotation; ISO sequence orthology; ISS sequence or structural similarity

Genes annotated directly (3):
- Urad (ureidoimidazoline (2-oxo-4-hydroxy-4-carboxy-5-) decarboxylase): enables, ISO
- Acmsd (aminocarboxymuconate semialdehyde decarboxylase): enables, IEA; ISO
- Echdc1 (ethylmalonyl-CoA decarboxylase 1): enables, ISS; IBA; ISO

Genes annotated directly: enables, IEA (9):
- Mvd (mevalonate diphosphate decarboxylase)
- Ddc (dopa decarboxylase)
- Gad2 (glutamate decarboxylase 2)
- Gad1 (glutamate decarboxylase 1)
- Hdc (histidine decarboxylase)
- Apbb1ip (amyloid beta precursor protein binding family B member 1 interacting protein)
- Gadl1 (glutamate decarboxylase-like 1)
- Csad (cysteine sulfinic acid decarboxylase)
- Coq4 (coenzyme Q4)

Further genes annotated to more specific terms (20):
Pck2, Ppcdc, Got1, Uxs1, Ggcx, Acod1, Umps, Odc1, Urod, Paics, Fahd1, Azin1, Ddt, Pisd, Amd1, Me2, Mlycd, Bkgd, Pck1, Me1
